Phenotype: Ataxia
Organism: Homo sapiens
Source: Human Phenotype Ontology gene annotations (part 2 of 4)
Ataxia refers to impaired coordination of voluntary muscle movement. Cerebellar ataxia refers to ataxia due to dysfunction of the cerebellum. This causes a variety of elementary neurological deficits including asynergy (lack of coordination between muscles, limbs and joints), dysmetria (lack of ability to judge distances that can lead to under- or overshoot in grasping movements), and dysdiadochokinesia (inability to perform rapid movements requiring antagonizing muscle groups to be switched on and off repeatedly).
Identifier: HP:0001251
Synonyms: Cerebellar ataxia
Parent terms: is a Abnormality of coordination
Child terms with annotated genes: Dysmetria (193); Gait ataxia (283); Limb ataxia (92); Progressive cerebellar ataxia (65); Dysdiadochokinesis (68); Truncal ataxia (88); Episodic ataxia (36); Nonprogressive cerebellar ataxia (10); Spastic ataxia (21); Cerebellar ataxia associated with quadrupedal gait (4); Dyssynergia (1); Optic ataxia (2)

Genes with this phenotype in their diseases, continued:
- WDR19: Senior-Loken syndrome (ORPHA:3156, occasional)
- CAMTA1: Non-progressive cerebellar ataxia with intellectual disability (ORPHA:314647, frequent); cerebellar dysfunction with variable cognitive and behavioral abnormalities (OMIM:614756, 6/11)
- MYD88: Waldenström macroglobulinemia (ORPHA:33226, occasional)
- CCT3: neurodevelopmental disorder with speech or visual impairment and brain hypomyelination (OMIM:621034, 1/1)
- SCAPER: Bardet-Biedl syndrome (ORPHA:110, occasional)
- NADK2: progressive encephalopathy with leukodystrophy due to DECR deficiency (OMIM:616034, 1/1)
- ARMC9: Isolated Joubert syndrome (ORPHA:475, very frequent)
- CLN6: ceroid lipofuscinosis, neuronal, 6B (Kufs type) (OMIM:204300, 7/11)
- HLA-DQB1: celiac disease (OMIM:212750)
- PEX13: Infantile Refsum disease (ORPHA:772, frequent)
- IFT140: short-rib thoracic dysplasia 9 with or without polydactyly (OMIM:266920)
- POLR3B: leukodystrophy, hypomyelinating, 8, with or without oligodontia and/or hypogonadotropic hypogonadism (OMIM:614381, 8/8); leukodystrophy, hypomyelinating, 7, with or without oligodontia and/or hypogonadotropic hypogonadism (OMIM:607694); Charcot-Marie-Tooth disease, demyelinating, IIA 1I (OMIM:619742, 3/6); 1 more
- COQ2: coenzyme Q10 deficiency, primary, 1 (OMIM:607426); multiple system atrophy (OMIM:146500)
- ITPR1: Spinocerebellar ataxia type 29 (ORPHA:208513, occasional); Aniridia-cerebellar ataxia-intellectual disability syndrome (ORPHA:1065, very frequent); Spinocerebellar ataxia type 15/16 (ORPHA:98769, very frequent); 2 more
- SLC13A5: developmental and epileptic encephalopathy, 25 (OMIM:615905); Non-specific early-onset epileptic encephalopathy (ORPHA:442835, occasional)
- CYFIP2: Non-specific early-onset epileptic encephalopathy (ORPHA:442835, occasional)
- NIPA2: 15q11.2 microdeletion syndrome (ORPHA:261183, occasional)
- CSTB: Progressive myoclonic epilepsy type 1 (ORPHA:308, frequent); Unverricht-Lundborg syndrome (OMIM:254800, 2/3)
- UNC13A: neurodevelopmental disorder with speech delay, movement abnormalities, and seizures (OMIM:621456, 3/3)
- PHOX2B: Neuroblastoma (ORPHA:635, very rare)
- AP2M1 (adaptor related protein complex 2 subunit mu 1): Epilepsy with myoclonic-atonic seizures (ORPHA:1942, occasional)
- SNAP29: CEDNIK syndrome (ORPHA:66631, very frequent)
- ATXN7: Spinocerebellar ataxia type 7 (ORPHA:94147, obligate)
- TDP1: Spinocerebellar ataxia with axonal neuropathy type 1 (ORPHA:94124, frequent); spinocerebellar ataxia, autosomal recessive, with axonal neuropathy 1 (OMIM:607250, 3/3)
- SMARCE1: Meningioma (ORPHA:2495, occasional)
- DKC1: dyskeratosis congenita, X-linked (OMIM:305000, occasional); Hoyeraal-Hreidarsson syndrome (ORPHA:3322, occasional)
- NR4A2 (nuclear receptor subfamily 4 group A member 2): Autosomal dominant dopa-responsive dystonia (ORPHA:98808, frequent)
- PRPS1: X-linked Charcot-Marie-Tooth disease type 5 (ORPHA:99014, occasional); Arts syndrome (OMIM:301835); Severe phosphoribosylpyrophosphate synthetase superactivity (ORPHA:411543, occasional); 2 more
- NR5A1: 46,XX gonadal dysgenesis (ORPHA:243, very rare)
- SARS1: neurodevelopmental disorder with microcephaly, ataxia, and seizures (OMIM:617709, 4/4)
- TUBB2B (tubulin beta 2B class IIb): Tubulinopathy-associated dysgyria (ORPHA:467166, occasional); Dysequilibrium syndrome (ORPHA:1766, very frequent)
- ITM2B: ITM2B-related cerebral amyloid angiopathy 2 (OMIM:117300)
- FTH1: neurodegeneration with brain iron accumulation 9 (OMIM:620669, 4/4)
- ATP8A2 (ATPase phospholipid transporting 8A2): Dysequilibrium syndrome (ORPHA:1766, very frequent)
- BOLA3: multiple mitochondrial dysfunctions syndrome 2 (OMIM:614299, occasional)
- NELFA: Wolf-Hirschhorn syndrome (ORPHA:280, very frequent)
- GPI: hemolytic anemia due to glucophosphate isomerase deficiency (OMIM:613470)
- HTT: Juvenile Huntington disease (ORPHA:248111, frequent)
- ACD: Hoyeraal-Hreidarsson syndrome (ORPHA:3322, occasional)
- PPP2R5D: Houge-Janssens syndrome type 1 (ORPHA:457279, occasional)
- TMEM270: Williams syndrome (ORPHA:904, very frequent)
- NDUFA9: Isolated complex I deficiency (ORPHA:2609, very frequent)
- MT-TQ: MERRF (ORPHA:551, very frequent); MELAS (ORPHA:550, frequent)
- VPS37D: Williams syndrome (ORPHA:904, very frequent)
- ERCC1: Cockayne syndrome type 2 (ORPHA:90322, frequent)
- UBQLN2: Juvenile amyotrophic lateral sclerosis (ORPHA:300605, occasional)
- TGM6: spinocerebellar ataxia type 35 (OMIM:613908, 11/11)
- PEX19: Infantile Refsum disease (ORPHA:772, frequent)
- CEP41: Joubert syndrome with ocular anomaly (ORPHA:220493, very frequent); Isolated Joubert syndrome (ORPHA:475, very frequent); Joubert syndrome 15 (OMIM:614464)
- FGF12: Non-specific early-onset epileptic encephalopathy (ORPHA:442835, occasional); developmental and epileptic encephalopathy, 47 (OMIM:617166, 1/2)
- CTDP1: congenital cataracts-facial dysmorphism-neuropathy syndrome (OMIM:604168); Congenital cataracts-facial dysmorphism-neuropathy syndrome (ORPHA:48431, occasional)
- ATP5PO: Isolated ATP synthase deficiency (ORPHA:254913, frequent)
- PNPLA6: Oliver-McFarlane syndrome (OMIM:275400, 1/6); Laurence-Moon syndrome (ORPHA:2377, occasional); Boucher-Neuhauser syndrome (OMIM:215470); 5 more
- PARN (poly(A)-specific ribonuclease): dyskeratosis congenita, autosomal recessive 6 (OMIM:616353, 1/4); Hoyeraal-Hreidarsson syndrome (ORPHA:3322, occasional)
- TSPOAP1: Autosomal recessive dopa-responsive dystonia (ORPHA:101150, frequent)
- GRID2: autosomal recessive spinocerebellar ataxia 18 (OMIM:616204, 7/7)
- MT-TH: MERRF syndrome (OMIM:545000); MERRF (ORPHA:551, very frequent); MELAS (ORPHA:550, frequent)
- KCNA1: Hereditary continuous muscle fiber activity (ORPHA:972, frequent)
- AIFM1: X-linked Charcot-Marie-Tooth disease type 4 (ORPHA:101078, occasional); spondyloepimetaphyseal dysplasia, Bieganski type (OMIM:300232, 7/7)
- KIF7: Orofaciodigital syndrome type 6 (ORPHA:2754, frequent)
- GABRD: Genetic epilepsy with febrile seizure plus (ORPHA:36387, occasional)
- CMPK2: Idiopathic Basal Ganglia Calcification 10 (OMIM:621018, 2/3)
- SLC6A19: Hartnup disease (ORPHA:2116, very frequent)
- FKBP6: Williams syndrome (ORPHA:904, very frequent)
- NUP107: 46,XX gonadal dysgenesis (ORPHA:243, very rare)
- IL10: Behçet disease (ORPHA:117, occasional)
- DARS2 (aspartyl-tRNA synthetase 2, mitochondrial): leukoencephalopathy with brain stem and spinal cord involvement-high lactate syndrome (OMIM:611105)
- BBS1: Bardet-Biedl syndrome 1 (OMIM:209900); Bardet-Biedl syndrome (ORPHA:110, occasional)
- NUP214: encephalopathy, acute, infection-induced, susceptibility to, 9 (OMIM:618426)
- PGK1: Glycogen storage disease due to phosphoglycerate kinase 1 deficiency (ORPHA:713, frequent); glycogen storage disease due to phosphoglycerate kinase 1 deficiency (OMIM:300653)
- PIBF1: Isolated Joubert syndrome (ORPHA:475, very frequent); Joubert syndrome 33 (OMIM:617767, 4/5)
- SOX10: PCWH syndrome (OMIM:609136, 4/5); Peripheral demyelinating neuropathy-central dysmyelinating leukodystrophy-Waardenburg syndrome-Hirschsprung disease (ORPHA:163746, very frequent); Kallmann syndrome (ORPHA:478, occasional)
- TACR3: Kallmann syndrome (ORPHA:478, occasional)
- BUD23: Williams syndrome (ORPHA:904, very frequent)
- COQ8A: autosomal recessive ataxia due to ubiquinone deficiency (OMIM:612016, 2/2)
- RARS1: leukodystrophy, hypomyelinating, 9 (OMIM:616140, 2/4); RARS-related autosomal recessive hypomyelinating leukodystrophy (ORPHA:438114, frequent)
- PSEN2: Early-onset autosomal dominant Alzheimer disease (ORPHA:1020, occasional)
- TTPA: Ataxia with vitamin E deficiency (ORPHA:96, very frequent); familial isolated deficiency of vitamin E (OMIM:277460, 1/1)
- ACBD6: neurodevelopmental disorder with progressive movement abnormalities (OMIM:620785, 33/39)
- DHFR: constitutional megaloblastic anemia with severe neurologic disease (OMIM:613839)
- PNPT1: spinocerebellar ataxia type 25 (OMIM:608703, 11/11)
- DALRD3 (DALR anticodon binding domain containing 3): Non-specific early-onset epileptic encephalopathy (ORPHA:442835, occasional)
- AP5Z1: hereditary spastic paraplegia 48 (OMIM:613647); Autosomal recessive spastic paraplegia type 48 (ORPHA:306511, frequent)
- IRF2BPL: neurodevelopmental disorder with regression, abnormal movements, loss of speech, and seizures (OMIM:618088, 3/7)
- SUMF1: mucosulfatidosis (OMIM:272200)
- MTO1: Mitochondrial hypertrophic cardiomyopathy with lactic acidosis due to MTO1 deficiency (ORPHA:314637, occasional)
- IFT54: Senior-Loken syndrome (ORPHA:3156, occasional)
- NEMF: intellectual developmental disorder with speech delay and axonal peripheral neuropathy (OMIM:619099, 3/9)
- CRELD1: Jeffries-Lakhani neurodevelopmental syndrome (OMIM:620771, 1/18)
- LSM7: leukodystrophy and cerebellar atrophy (OMIM:621191, 1/1)
- CBS: classic homocystinuria (OMIM:236200, 3/3)
- TH: Autosomal recessive dopa-responsive dystonia (ORPHA:101150, frequent)
- B9D2: Isolated Joubert syndrome (ORPHA:475, very frequent)
- ALS2 (alsin Rho guanine nucleotide exchange factor ALS2): amyotrophic lateral sclerosis type 2, juvenile (OMIM:205100, 1/3); Juvenile amyotrophic lateral sclerosis (ORPHA:300605, occasional)
- ABCA5: Gingival fibromatosis-hypertrichosis syndrome (ORPHA:2026, occasional)
- ATP2B3: X-linked progressive cerebellar ataxia (OMIM:302500, 2/2)
- MYORG: basal ganglia calcification, idiopathic, 7, autosomal recessive (OMIM:618317, 5/12)
- SPG11 (SPG11 vesicle trafficking associated, spatacsin): hereditary spastic paraplegia 11 (OMIM:604360); Autosomal recessive spastic paraplegia type 11 (ORPHA:2822, frequent); Juvenile amyotrophic lateral sclerosis (ORPHA:300605, occasional)
- H4C5: Tessadori-Van Haaften neurodevelopmental syndrome 3 (OMIM:619950, 3/17)
- RFC4: Morimoto-Ryu-Malicdan neuromuscular syndrome (OMIM:621010, 2/7)
- PGAP3 (post-GPI attachment to proteins phospholipase 3): Hyperphosphatasia-intellectual disability syndrome (ORPHA:247262, occasional)
- SPTLC1: Juvenile amyotrophic lateral sclerosis (ORPHA:300605, occasional)
- TMEM237: Joubert syndrome with renal defect (ORPHA:220497, very frequent); Joubert syndrome with oculorenal defect (ORPHA:2318, very frequent); Isolated Joubert syndrome (ORPHA:475, very frequent); 1 more
- MAN1B1: Rafiq syndrome (OMIM:614202, 2/12)
- AUH: 3-methylglutaconic aciduria type 1 (OMIM:250950, 3/10)
- SYNE1: Autosomal recessive ataxia, Beauce type (ORPHA:88644, very frequent); Juvenile amyotrophic lateral sclerosis (ORPHA:300605, occasional)
- DPM1: congenital disorder of glycosylation type 1E (OMIM:608799); DPM1-CDG (ORPHA:79322, occasional)
- FOXG1: Non-specific early-onset epileptic encephalopathy (ORPHA:442835, occasional)
- AARS2: leukoencephalopathy, progressive, with ovarian failure (OMIM:615889, 4/6)
- SLC52A3: Brown-Vialetto-van Laere syndrome 1 (OMIM:211530, occasional)
- PMM2: PMM2-congenital disorder of glycosylation (OMIM:212065, 12/13); PMM2-CDG (ORPHA:79318, occasional)
- TMEM240: spinocerebellar ataxia type 21 (OMIM:607454, 5/5)
- TMEM107: orofaciodigital syndrome 16 (OMIM:617563); Meckel syndrome 13 (OMIM:617562)
- SPTB: Hereditary spherocytosis (ORPHA:822, occasional)
- MTTP: Abetalipoproteinemia (ORPHA:14, occasional); abetalipoproteinemia (OMIM:200100)
- KARS1: DEAFNESS, CONGENITAL, AND ADULT-ONSET PROGRESSIVE LEUKOENCEPHALOPATHY (OMIM:619196, 1/1)
- PPIB: Autosomal dominant optic atrophy, classic form (ORPHA:98673, occasional)
- PIGA (phosphatidylinositol glycan anchor biosynthesis class A): NEURODEVELOPMENTAL DISORDER WITH EPILEPSY AND HEMOCHROMATOSIS (OMIM:301072, 1/6)
- EMX2: Kallmann syndrome (ORPHA:478, occasional)
- NOL3: myoclonus, familial, 1 (OMIM:614937, 4/11)
- SDCCAG8: Bardet-Biedl syndrome (ORPHA:110, occasional); Senior-Loken syndrome (ORPHA:3156, occasional)
- ATP10A: Angelman syndrome due to imprinting defect in 15q11-q13 (ORPHA:411515, occasional)
- DNMT1: Autosomal dominant cerebellar ataxia-deafness-narcolepsy syndrome (ORPHA:314404, occasional); hereditary sensory neuropathy-deafness-dementia syndrome (OMIM:614116, 4/18); autosomal dominant cerebellar ataxia, deafness and narcolepsy (OMIM:604121, 4/4)
- GSS: glutathione synthetase deficiency with 5-oxoprolinuria (OMIM:266130)
- BCKDK: branched-chain keto acid dehydrogenase kinase deficiency (OMIM:614923, 1/20)
- HIVEP2: intellectual developmental disorder, autosomal dominant 43 (OMIM:616977, 2/9)
- ACO2: infantile cerebellar-retinal degeneration (OMIM:614559, 8/8)
- TCTN1: Isolated Joubert syndrome (ORPHA:475, very frequent)
- ATP6V0A1: neurodevelopmental disorder with epilepsy and brain atrophy (OMIM:619971, 5/5)
- PRRT2: Paroxysmal exertion-induced dyskinesia (ORPHA:98811, occasional); Genetic epilepsy with febrile seizure plus (ORPHA:36387, occasional)
- NPC1: Niemann-Pick disease, type C1 (OMIM:257220)
- OPHN1: X-linked intellectual disability-cerebellar hypoplasia syndrome (ORPHA:137831, frequent)
- PDX1: Isolated permanent neonatal diabetes mellitus (ORPHA:99885, occasional)
- YWHAE: Miller-Dieker syndrome (ORPHA:531, occasional)
- TOPORS: Orofaciodigital syndrome type 6 (ORPHA:2754, frequent)
- BBS4: Bardet-Biedl syndrome (ORPHA:110, occasional)
- NOP56: spinocerebellar ataxia type 36 (OMIM:614153); Spinocerebellar ataxia type 36 (ORPHA:276198, very frequent)
- IFT172: Bardet-Biedl syndrome (ORPHA:110, occasional)
- DNAJC30: Leber hereditary optic neuropathy (ORPHA:104, occasional); Williams syndrome (ORPHA:904, very frequent)
- POLG: Autosomal dominant progressive external ophthalmoplegia (ORPHA:254892, occasional); Autosomal recessive progressive external ophthalmoplegia (ORPHA:254886, occasional); Recessive mitochondrial ataxia syndrome (ORPHA:94125, frequent); 4 more
- CTCF: CTCF-related neurodevelopmental disorder (OMIM:615502, 1/45)
- TBP: Spinocerebellar ataxia type 17 (ORPHA:98759, very frequent); spinocerebellar ataxia type 17 (OMIM:607136, 12/15)
- TLR4: Behçet disease (ORPHA:117, occasional)
- RPL10: intellectual developmental disorder, X-linked, syndromic 35 (OMIM:300998, 1/4); X-linked intellectual disability-cerebellar hypoplasia-spondylo-epiphyseal dysplasia syndrome (ORPHA:459070, frequent)
- PEX7: Adult Refsum disease (ORPHA:773, very frequent); peroxisome biogenesis disorder 9B (OMIM:614879); adult Refsum disease (OMIM:266500)
- SLC19A2: thiamine-responsive megaloblastic anemia syndrome (OMIM:249270, occasional)
- MCM3AP (minichromosome maintenance complex component 3 associated protein): peripheral neuropathy, autosomal recessive, with or without impaired intellectual development (OMIM:618124, 2/2)
- RYR1: Exercise-induced malignant hyperthermia (ORPHA:466650, occasional)
- SLC6A1: Epilepsy with myoclonic-atonic seizures (ORPHA:1942, occasional); Proximal 3p25.3 microdeletion syndrome (ORPHA:435638, occasional); epilepsy with myoclonic atonic seizures (OMIM:616421, 1/10)
- CWF19L1: autosomal recessive spinocerebellar ataxia 17 (OMIM:616127, 1/1)
- RNF216: cerebellar ataxia-hypogonadism syndrome (OMIM:212840, 12/12); Cerebellar ataxia-hypogonadism syndrome (ORPHA:1173, very frequent)
- IRF4: Whipple disease (ORPHA:3452, occasional)
- EIF4H: Williams syndrome (ORPHA:904, very frequent)
- NANS: spondyloepimetaphyseal dysplasia, Genevieve type (OMIM:610442)
- PGAP2: Hyperphosphatasia-intellectual disability syndrome (ORPHA:247262, occasional)
- DMXL2: polyendocrine-polyneuropathy syndrome (OMIM:616113, 3/3); Polyendocrine-polyneuropathy syndrome (ORPHA:453533, frequent)
- WDR81: cerebellar ataxia, impaired intellectual development, and dysequilibrium syndrome 2 (OMIM:610185, 1/2); Dysequilibrium syndrome (ORPHA:1766, very frequent)
- METTL27: Williams syndrome (ORPHA:904, very frequent)
- SLC39A4: acrodermatitis enteropathica (OMIM:201100)
- NOTCH2NLC: neuronal intranuclear inclusion disease (OMIM:603472, 20/56); oculopharyngodistal myopathy 3 (OMIM:619473, 3/6); Neuronal intranuclear inclusion disease (ORPHA:2289, very frequent)
- RNU2-2: developmental and epileptic encephalopathy 119 (OMIM:621304, 1/3)
- CPLANE1: Orofaciodigital syndrome type 6 (ORPHA:2754, frequent); Isolated Joubert syndrome (ORPHA:475, very frequent); Joubert syndrome 17 (OMIM:614615)
- POU3F4: Xq21 microdeletion syndrome (ORPHA:1435, frequent)
- GJB1: X-linked Charcot-Marie-Tooth disease type 1 (ORPHA:101075, occasional)
- ROGDI: amelocerebrohypohidrotic syndrome (OMIM:226750)
- NUS1 (NUS1 dehydrodolichyl diphosphate synthase subunit): intellectual developmental disorder, autosomal dominant 55, with seizures (OMIM:617831, 2/2); Non-specific early-onset epileptic encephalopathy (ORPHA:442835, occasional)
- ACTL6B: Non-specific early-onset epileptic encephalopathy (ORPHA:442835, occasional)
- MECR: dystonia, childhood-onset, with optic atrophy and basal ganglia abnormalities (OMIM:617282, 1/7); MEPAN syndrome (ORPHA:508093, occasional)
- PACS2: Non-specific early-onset epileptic encephalopathy (ORPHA:442835, occasional)
- APTX: coenzyme Q10 deficiency, primary, 1 (OMIM:607426); ataxia, early-onset, with oculomotor apraxia and hypoalbuminemia (OMIM:208920, 14/14); Ataxia-oculomotor apraxia type 1 (ORPHA:1168, very frequent)
- MPDU1: MPDU1-congenital disorder of glycosylation (OMIM:609180)
- ATXN8: Spinocerebellar ataxia type 8 (ORPHA:98760, frequent)
- PROK2: Kallmann syndrome (ORPHA:478, occasional)
- NFASC: neurodevelopmental disorder with central and peripheral motor dysfunction (OMIM:618356)
- RORA: intellectual developmental disorder with or without epilepsy or cerebellar ataxia (OMIM:618060, 4/13)
- KLRC4: Behçet disease (ORPHA:117, occasional)
- VPS4A: cerebellar hypoplasia-intellectual disability-congenital microcephaly-dystonia-anemia-growth retardation syndrome (OMIM:619273, 2/4)
- HK1 (hexokinase 1): neurodevelopmental disorder with visual defects and brain anomalies (OMIM:618547, 3/4)
- ATP5MK: mitochondrial complex 5 (ATP synthase) deficiency, nuclear type 6 (OMIM:618683, 3/4); Isolated ATP synthase deficiency (ORPHA:254913, frequent)
- COX10: mitochondrial complex IV deficiency, nuclear type 1 (OMIM:220110, 2/2); mitochondrial complex IV deficiency, nuclear type 3 (OMIM:619046, 2/2)
- TDP2: Autosomal recessive cerebellar ataxia-epilepsy-intellectual disability syndrome due to TUD deficiency (ORPHA:404493, frequent); spinocerebellar ataxia, autosomal recessive 23 (OMIM:616949)
- CEP19: Bardet-Biedl syndrome (ORPHA:110, occasional)
- NDUFS2: Leber hereditary optic neuropathy (ORPHA:104, occasional); Isolated complex I deficiency (ORPHA:2609, very frequent); mitochondrial complex I deficiency, nuclear type 6 (OMIM:618228, 1/6)
- TBCD: Early-onset progressive diffuse brain atrophy-microcephaly-muscle weakness-optic atrophy syndrome (ORPHA:496641, occasional); early-onset progressive diffuse brain atrophy-microcephaly-muscle weakness-optic atrophy syndrome (OMIM:617193, 2/6)
- NDNF: Kallmann syndrome (ORPHA:478, occasional)
- MAN2B1: Alpha-mannosidosis, infantile form (ORPHA:309282, frequent); Alpha-mannosidosis, adult form (ORPHA:309288, frequent)
- FAM149B1: Orofaciodigital syndrome type 6 (ORPHA:2754, frequent)
- FRMD5: neurodevelopmental disorder with eye movement abnormalities and ataxia (OMIM:620094, 7/8)
- RRM1: Autosomal recessive progressive external ophthalmoplegia (ORPHA:254886, occasional)
- IFNGR1: Behçet disease (ORPHA:117, occasional)
- MED13L: cardiac anomalies - developmental delay - facial dysmorphism syndrome (OMIM:616789); Developmental delay-facial dysmorphism syndrome due to MED13L deficiency (ORPHA:369891, occasional)
- ATM: Ataxia-telangiectasia (ORPHA:100, very frequent); ataxia telangiectasia (OMIM:208900, 104/104)
- SCN2A: Alternating hemiplegia of childhood (ORPHA:2131, frequent); Genetic epilepsy with febrile seizure plus (ORPHA:36387, occasional)
- LYRM7: mitochondrial complex III deficiency nuclear type 8 (OMIM:615838, 2/7)
- SNAP25: congenital myasthenic syndrome 18 (OMIM:616330, 1/1)
- SLC6A11: Proximal 3p25.3 microdeletion syndrome (ORPHA:435638, occasional)
- PEX12: Infantile Refsum disease (ORPHA:772, frequent); peroxisome biogenesis disorder type 3B (OMIM:266510, 1/1)
- AAAS (aladin WD repeat nucleoporin): triple-A syndrome (OMIM:231550); Triple A syndrome (ORPHA:869, occasional)
- MYCN (MYCN proto-oncogene, bHLH transcription factor): Neuroblastoma (ORPHA:635, very rare)
- ATXN7L3: Harel-Tora neurodevelopmental syndrome (OMIM:621377, 2/2)
- XRCC4: short stature, microcephaly, and endocrine dysfunction (OMIM:616541, 2/2)
- PDHX: pyruvate dehydrogenase E3-binding protein deficiency (OMIM:245349)
- PEX26: Infantile Refsum disease (ORPHA:772, frequent)
- GABRB3: developmental and epileptic encephalopathy, 43 (OMIM:617113)
- B9D1: Isolated Joubert syndrome (ORPHA:475, very frequent); Joubert syndrome 27 (OMIM:617120, 2/2)
- CACNB4: episodic ataxia type 5 (OMIM:613855, 1/9); Episodic ataxia type 5 (ORPHA:211067, frequent)
- EDNRB: Waardenburg syndrome type 4A (OMIM:277580)
- ABCD1: X-linked cerebral adrenoleukodystrophy (ORPHA:139396, occasional)
- FRMPD4: intellectual developmental disorder, X-linked 104 (OMIM:300983, 2/4)
- NAGS: Hyperammonemia due to N-acetylglutamate synthase deficiency (ORPHA:927, very rare)
- IFT27: Bardet-Biedl syndrome (ORPHA:110, occasional)
- REPS1: neurodegeneration with brain iron accumulation 7 (OMIM:617916, 2/2)
- PITRM1: spinocerebellar ataxia, autosomal recessive 30 (OMIM:619405, 3/4)
- GJC2: hereditary spastic paraplegia 44 (OMIM:613206, 3/3); leukodystrophy, hypomyelinating, 2 (OMIM:608804, 5/5); Autosomal recessive spastic paraplegia type 44 (ORPHA:320401, very frequent)
- SMAD4: Myhre syndrome (OMIM:139210, occasional)
- PTS: 6-pyruvoyl-tetrahydropterin synthase deficiency (ORPHA:13, occasional); BH4-deficient hyperphenylalaninemia A (OMIM:261640)
- BBS9: Bardet-Biedl syndrome (ORPHA:110, occasional)
- STXBP1 (syntaxin binding protein 1): STXBP1-related developmental and epileptic encephalopathy (ORPHA:599373, occasional)
- MED16 (mediator complex subunit 16): Guillouet-Gordon syndrome (OMIM:621220, 2/2)
- IL23R: Behçet disease (ORPHA:117, occasional)
- LMO1: Neuroblastoma (ORPHA:635, very rare)
- P4HA2: Giant cell arteritis (ORPHA:397, occasional)
- MRPS22: 46,XX gonadal dysgenesis (ORPHA:243, very rare)
- CHCHD10: frontotemporal dementia and/or amyotrophic lateral sclerosis 2 (OMIM:615911, 5/8)
- SATB1: developmental delay with dysmorphic facies and dental anomalies (OMIM:619228, 6/27); KOHLSCHUTTER-TONZ SYNDROME-LIKE (OMIM:619229, 2/11)
- MT-TV: Mitochondrial DNA-associated Leigh syndrome (ORPHA:255210, frequent)
- GABRB1: developmental and epileptic encephalopathy, 45 (OMIM:617153, 1/1)
- PLEKHG4: Spinocerebellar ataxia type 4 (ORPHA:98765, frequent)
- KNSTRN: Combined immunodeficiency with facio-oculo-skeletal anomalies (ORPHA:221139, frequent)
- ERLIN1: Juvenile amyotrophic lateral sclerosis (ORPHA:300605, occasional)
- SCO2: cardioencephalomyopathy, fatal infantile, due to cytochrome c oxidase deficiency 1 (OMIM:604377, 2/2); mitochondrial complex IV deficiency, nuclear type 1 (OMIM:220110, 2/2)
- CEP104: Joubert syndrome 25 (OMIM:616781, 2/3); Isolated Joubert syndrome (ORPHA:475, very frequent)
- PMPCA: autosomal recessive spinocerebellar ataxia 2 (OMIM:213200); Autosomal recessive cerebelloparenchymal disorder type 3 (ORPHA:1170, very frequent)
- L2HGDH: L-2-hydroxyglutaric aciduria (OMIM:236792, 5/5)
- SPTBN2: spinocerebellar ataxia type 5 (OMIM:600224, 1/1)
- SLC18A2: brain dopamine-serotonin vesicular transport disease (OMIM:618049, 1/1); Brain dopamine-serotonin vesicular transport disease (ORPHA:352649, very frequent)
- CST3 (cystatin C): autosomal dominant adult-onset leukodystrophy without amyloid angiopathy (OMIM:621214, 2/2)
- ABHD5: Dorfman-Chanarin disease (OMIM:275630); Neutral lipid storage disease with ichthyosis (ORPHA:98907, frequent)
- TUBB3: Tubulinopathy-associated dysgyria (ORPHA:467166, occasional)
- UFC1: neurodevelopmental disorder with spasticity and poor growth (OMIM:618076, 1/8)
- ACADS (acyl-CoA dehydrogenase short chain): short chain acyl-CoA dehydrogenase deficiency (OMIM:201470, 1/8)
- TPK1: childhood encephalopathy due to thiamine pyrophosphokinase deficiency (OMIM:614458)
